Transcription factor: EED (embryonic ectoderm development)
Species: Homo sapiens
Database: TFLink, small-scale evidence

Targets (1):
- CPEB1 (cytoplasmic polyadenylation element binding protein 1): chromatin immunoprecipitation assay, inferred by curator [GTRD, TRRUST]; PMID 23788032, 29087512, 27924024
